# Hyperbilirubinemia

Organism: Homo sapiens
Source: Harmonizome dataset DisGeNET Gene-Disease Associations
Set type: disease
Association: gene-disease associations curated from genetic association studies
Measurement: genetic association by data aggregation from genome-wide association and other genetic association studies

Genes (127):
- BMAL1 (basic helix-loop-helix ARNT like 1)
- KCNN4 (potassium calcium-activated channel subfamily N member 4)
- HMBS (hydroxymethylbilane synthase)
- IL13 (interleukin 13)
- TTC4 (tetratricopeptide repeat domain 4)
- ANK1 (ankyrin 1)
- CNDP1 (carnosine dipeptidase 1)
- TBC1D9 (TBC1 domain family member 9)
- PRPH2 (peripherin 2)
- FH (fumarate hydratase)
- ALDOB (aldolase, fructose-bisphosphate B)
- SLC25A13 (solute carrier family 25 member 13)
- PPARA (peroxisome proliferator activated receptor alpha)
- UGT1A4 (UDP glucuronosyltransferase family 1 member A4)
- CDC50A (cell division cycle 50 P4-ATPase accessory subunit A)
- ABCC3 (ATP binding cassette subfamily C member 3)
- LPL (lipoprotein lipase)
- ITPA (inosine triphosphatase)
- OSTM1 (osteoclastogenesis associated transmembrane protein 1)
- ADAMTS13 (ADAM metallopeptidase with thrombospondin type 1 motif 13)
- AMACR (alpha-methylacyl-CoA racemase)
- ERLIN1 (ER lipid raft associated 1)
- LOC102724197 (inactive glutathione hydrolase 2)
- UGT1A3 (UDP glucuronosyltransferase family 1 member A3)
- UGGT1 (UDP-glucose glycoprotein glucosyltransferase 1)
- CP (ceruloplasmin)
- AFP (alpha fetoprotein)
- MT1E (metallothionein 1E)
- TST (thiosulfate sulfurtransferase)
- SLCO1B1 (solute carrier organic anion transporter family member 1B1)
- SPTA1 (spectrin alpha, erythrocytic 1)
- POR (cytochrome p450 oxidoreductase)
- MTHFR (methylenetetrahydrofolate reductase)
- NT5C1A (5'-nucleotidase, cytosolic IA)
- NR1I3 (nuclear receptor subfamily 1 group I member 3)
- FXN (frataxin)
- G6PD (glucose-6-phosphate dehydrogenase)
- UGT1A9 (UDP glucuronosyltransferase family 1 member A9)
- SLC17A5 (solute carrier family 17 member 5)
- ABCG2 (ATP binding cassette subfamily G member 2 (JR blood group))
- PGK1 (phosphoglycerate kinase 1)
- CASR (calcium sensing receptor)
- XYLT2 (xylosyltransferase 2)
- COG6 (component of oligomeric golgi complex 6)
- SLC22A7 (solute carrier family 22 member 7)
- UGT1A6 (UDP glucuronosyltransferase family 1 member A6)
- CSF3 (colony stimulating factor 3)
- PEX19 (peroxisomal biogenesis factor 19)
- POMC (proopiomelanocortin)
- RFX6 (regulatory factor X6)
- ESR1 (estrogen receptor 1)
- SLCO1B3 (solute carrier organic anion transporter family member 1B3)
- UGT1A10 (UDP glucuronosyltransferase family 1 member A10)
- UGT1A8 (UDP glucuronosyltransferase family 1 member A8)
- HK1 (hexokinase 1)
- ADA (adenosine deaminase)
- APOE (apolipoprotein E)
- HAMP (hepcidin antimicrobial peptide)
- HMOX1 (heme oxygenase 1)
- EPB42 (erythrocyte membrane protein band 4.2)
- RHAG (Rh associated glycoprotein)
- SLC30A10 (solute carrier family 30 member 10)
- CRBN (cereblon)
- GGTLC1 (gamma-glutamyltransferase light chain 1)
- FBL (fibrillarin rRNA 2'-O-methyltransferase)
- BLVRA (biliverdin reductase A)
- IBSP (integrin binding sialoprotein)
- TRIM13 (tripartite motif containing 13)
- IFNG (interferon gamma)
- UMPS (uridine monophosphate synthetase)
- DGUOK (deoxyguanosine kinase)
- GSTM1 (glutathione S-transferase mu 1)
- UGT1A7 (UDP glucuronosyltransferase family 1 member A7)
- SLCO6A1 (solute carrier organic anion transporter family member 6A1)
- PVALB (parvalbumin)
- IKZF3 (IKAROS family zinc finger 3)
- GSTK1 (glutathione S-transferase kappa 1)
- ALAS2 (5'-aminolevulinate synthase 2)
- SLC4A1 (solute carrier family 4 member 1 (Diego blood group))
- NBN (nibrin)
- ABCB1 (ATP binding cassette subfamily B member 1)
- TRMU (tRNA mitochondrial 2-thiouridylase)
- F7 (coagulation factor VII)
- SPG7 (SPG7 matrix AAA peptidase subunit, paraplegin)
- CARTPT (CART prepropeptide)
- WDR35 (WD repeat domain 35)
- AKR1D1 (aldo-keto reductase family 1 member D1)
- TNF (tumor necrosis factor)
- CRP (C-reactive protein)
- UGT1A5 (UDP glucuronosyltransferase family 1 member A5)
- ALB (albumin)
- NCOR1 (nuclear receptor corepressor 1)
- BDNF (brain derived neurotrophic factor)
- ABCC2 (ATP binding cassette subfamily C member 2)
- IL2 (interleukin 2)
- CXADR (CXADR cell adhesion molecule)
- CYP2B6 (cytochrome P450 family 2 subfamily B member 6)
- ENO2 (enolase 2)
- ATP11C (ATPase phospholipid transporting 11C (ATP11C blood group))
- UGT1A1 (UDP glucuronosyltransferase family 1 member A1)
- SYCE1L (synaptonemal complex central element protein 1 like)
- SLC35A2 (solute carrier family 35 member A2)
- SLCO1A2 (solute carrier organic anion transporter family member 1A2)
- HMGB1 (high mobility group box 1)
- UBL4A (ubiquitin like 4A)
- ABO (ABO, alpha 1-3-N-acetylgalactosaminyltransferase and alpha 1-3-galactosyltransferase)
- SLC10A1 (solute carrier family 10 member 1)
- KLF1 (KLF transcription factor 1)
- LBR (lamin B receptor)
- GPT (glutamic--pyruvic transaminase)
- F2 (coagulation factor II, thrombin)
- CALB1 (calbindin 1)
- ABCB11 (ATP binding cassette subfamily B member 11)
- BCL2 (BCL2 apoptosis regulator)
- SPTB (spectrin beta, erythrocytic)
- EPO (erythropoietin)
- HSD3B7 (hydroxy-delta-5-steroid dehydrogenase, 3 beta- and steroid delta-isomerase 7)
- JAG1 (jagged canonical Notch ligand 1)
- ARR3 (arrestin 3)
- HLA-DRB1 (major histocompatibility complex, class II, DR beta 1)
- KIF23 (kinesin family member 23)
- CPAP (centrosome assembly and centriole elongation protein)
- RDX (radixin)
- ADK (adenosine kinase)
- PAX8 (paired box 8)
- KLHL1 (kelch like family member 1)
- PRKAR1A (protein kinase cAMP-dependent type I regulatory subunit alpha)

Link: https://www.disgenet.org/browser/0/1/0/C0020433
